Set: TG(14:1(9Z)/20:2n6/24:1(15Z))
Species: Homo sapiens
Database: Harmonizome dataset HMDB Metabolites of Enzymes
Link: http://www.hmdb.ca/metabolites/HMDB48122
Set type: metabolite
Association: protein-metabolite associations by manual literature curation
Measurement: association by literature curation

Genes (34):
APOA1, APOA4, APOA5, APOB, APOC3, APOE, CD36, CEL, CES1, CETP, CPT1A, CPT1B, CPT2, DGAT1, DGAT2, LIPA, LIPC, LIPE, LIPF, LIPG, LPL, MGLL, MOGAT1, MOGAT2, MOGAT3,
MTTP, P4HB, PLB1, PNLIP, PNLIPRP1, PNLIPRP2, PNPLA3, PNPLA4, SLC27A1
